Organism: Mus musculus
Source: TargetScan Mouse
Method: predicted from conserved seed matches in 3' UTRs; 8mer sites are usually the strongest, then 7mer-m8 and 7mer-A1

Predicted targets whose best site is 7mer-1a (27):
Atg2a Dnajb14 Dnajc18 Esrp1 Fzd3 Fzd7 Gga2 Gja1 Lnpk Mmgt1 Mmp16 Mtcl2 Mtfr1l Nexn Nfatc4 Pef1 Plekha6 Prdm16 Prrc1 Rab3c Sf1 Slc17a2 Slc30a1 Sorl1 Stt3a
Tmem260 Trp53inp1

Predicted targets whose best site is 7mer-m8 (99):
- Hap1 (huntingtin-associated protein 1)
- Enkd1 (enkurin domain containing 1)
- Pou6f1 (POU domain, class 6, transcription factor 1)
- Esco1 (establishment of sister chromatid cohesion N-acetyltransferase 1)
- Lingo2 (leucine rich repeat and Ig domain containing 2)
- Ncor1 (nuclear receptor co-repressor 1)
- Kcnq5 (potassium voltage-gated channel, subfamily Q, member 5)
- Gng3 (guanine nucleotide binding protein (G protein), gamma 3)
- Esrra (estrogen related receptor, alpha)
- Rhod (ras homolog family member D)
- Sema3c (sema domain, immunoglobulin domain (Ig), short basic domain, secreted, (semaphorin) 3C)
- Gm10874 (predicted gene 10874)
- Dnajc10 (DnaJ heat shock protein family (Hsp40) member C10)
- Vps13d (vacuolar protein sorting 13D)
- Cttnbp2nl (CTTNBP2 N-terminal like)
- Sertad2 (SERTA domain containing 2)
- Nrip1 (nuclear receptor interacting protein 1)
- Aff2 (AF4/FMR2 family, member 2)
- Gm17349
- Atf6b (activating transcription factor 6 beta)
- Zfp46 (zinc finger protein 46)
- Vkorc1 (vitamin K epoxide reductase complex, subunit 1)
- Specc1l (sperm antigen with calponin homology and coiled-coil domains 1-like)
- Rab22a (RAB22A, member RAS oncogene family)
- Itga5 (integrin alpha 5 (fibronectin receptor alpha))
- Scn2b (sodium channel, voltage-gated, type II, beta)
- Etv6 (ets variant 6)
- Saysd1 (SAYSVFN motif domain containing 1)
- Snrk (SNF related kinase)
- Rgp1 (RAB6A GEF compex partner 1)
- Ctif (CBP80/20-dependent translation initiation factor)
- Nalf2 (NALCN channel auxiliary factor 2)
- Gpm6a (glycoprotein m6a)
- Neurog2 (neurogenin 2)
- Rasgrp2 (RAS, guanyl releasing protein 2)
- Usb1 (U6 snRNA biogenesis 1)
- Cnot2 (CCR4-NOT transcription complex, subunit 2)
- Shkbp1 (Sh3kbp1 binding protein 1)
- Xkr7 (XK related 7)
- Susd6 (sushi domain containing 6)
- Rgma (repulsive guidance molecule family member A)
- Dele1 (DAP3 binding cell death enhancer 1)
- Dlg4 (discs large MAGUK scaffold protein 4)
- Kcna7 (potassium voltage-gated channel, shaker-related subfamily, member 7)
- Cnnm2 (cyclin M2)
- Slc49a4 (solute carrier family 49 member 4)
- Kctd15 (potassium channel tetramerisation domain containing 15)
- Prrc2a (proline-rich coiled-coil 2A)
- Pax9 (paired box 9)
- Qtman (queuosine-tRNA mannosyltransferase)
- Cacng2 (calcium channel, voltage-dependent, gamma subunit 2)
- Ptpn9 (protein tyrosine phosphatase, non-receptor type 9)
- Sdk2 (sidekick cell adhesion molecule 2)
- Wdtc1 (WD and tetratricopeptide repeats 1)
- Tox4 (TOX high mobility group box family member 4)
- H2ax (H2A.X variant histone)
- Arfip1 (ARF interacting protein 1)
- Rbfox1 (RNA binding protein, fox-1 homolog (C. elegans) 1)
- Mdp1 (magnesium-dependent phosphatase 1)
- Slitrk3 (SLIT and NTRK-like family, member 3)
- Fgd1 (FYVE, RhoGEF and PH domain containing 1)
- Nol4l (nucleolar protein 4-like)
- Ensa (endosulfine alpha)
- Zfp423 (zinc finger protein 423)
- Rsbn1l (round spermatid basic protein 1-like)
- Coq4 (coenzyme Q4)
- Plxnc1 (plexin C1)
- Smad2 (SMAD family member 2)
- Slc27a4 (solute carrier family 27 (fatty acid transporter), member 4)
- H13 (histocompatibility 13)
- Ube2z (ubiquitin-conjugating enzyme E2Z)
- Hoxa3 (homeobox A3)
- Gm9949 (predicted gene 9949)
- Myo19 (myosin XIX)
- Fam199x (family with sequence similarity 199, X-linked)
- Ndor1 (NADPH dependent diflavin oxidoreductase 1)
- H4c4 (H4 clustered histone 4)
- H4c3 (H4 clustered histone 3)
- Map3k9 (mitogen-activated protein kinase kinase kinase 9)
- Cdk5rap3 (CDK5 regulatory subunit associated protein 3)
- Kcng4 (potassium voltage-gated channel, subfamily G, member 4)
- Cacna1d (calcium channel, voltage-dependent, L type, alpha 1D subunit)
- Grin2b (glutamate receptor, ionotropic, NMDA2B (epsilon 2))
- Ebp (EBP cholestenol delta-isomerase)
- Rnd3 (Rho family GTPase 3)
- Slc2a1 (solute carrier family 2 (facilitated glucose transporter), member 1)
- Fgf11 (fibroblast growth factor 11)
- Adgrl2 (adhesion G protein-coupled receptor L2)
- Ccdc141 (coiled-coil domain containing 141)
- Nhsl2 (NHS like 2)
- Igf1r (insulin-like growth factor I receptor)
- Gm10295 (predicted gene 10295)
- Cenpo (centromere protein O)
- Ywhaz (tyrosine 3-monooxygenase/tryptophan 5-monooxygenase activation protein, zeta polypeptide)
- Lmod1 (leiomodin 1 (smooth muscle))
- Axin1 (axin 1)
- Ppp1r9b (protein phosphatase 1, regulatory subunit 9B)
- Arhgap4 (Rho GTPase activating protein 4)
- Pten (phosphatase and tensin homolog)

Predicted targets whose best site is 8mer (83):
Chtf8, Tgfb2, Elf1, Bace1, Lgr4, Crebl2, Ptprf, Bcl9l, Depp1, Kat6b, Foxo4, Ttc38, Rwdd2b, Hoxc10, Kctd16, Gdf7, Six1, Phyh, Ackr3, Timm8a1, Tcf7l2, Heyl, Synpo, Ulk2, Prelp,
Arl6ip1, Tmprss2, Slc39a5, Plch2, Nfe2, Scn3b, Ap5m1, Ppm1f, Aldoc, Chst7, Arpp19, Zc3h12b, Ubfd1, Ermp1, Ppp4c, Gm2a, Mecp2, Barhl1, Lin52, Dync1i1, Slc7a7, Ormdl1, Cacna2d4, Gm3625, Enho,
Hpcal4, Mtf1, Hic1, Slc7a6, Zhx3, Tubb3, H4c14, Lingo1, Tmem120b, Drgx, Usp37, Exoc3l2, Rnf152, Slc25a35, Wdr73, Bhlha9, Ranbp10, Edaradd, Add2, Pgm2, Crk, Scarf1, Zfp319, Pim1, Tesk2,
Rs1, Slc35a3, S100a14, Ybx2, Sox11, Nr3c1, Mrpl32, Otud4

microRNA family: miR-328-3p
